# NCI-H1437

Organism: Homo sapiens
Source: Enrichr library DepMap CRISPR GeneDependency CellLines 2023
Set type: genes whose CRISPR knockout reduces the fitness of a cancer cell line
Resource: https://depmap.org/

Genes (450):
FOXRED1, SLC25A26, MRPS2, KLF5, MRPL3, RRAGA, VTI1B, MIIP, TACC3, MBTPS2, SYNCRIP, GOLGA6D, STX4, C18ORF21, MPHOSPH6, CA5A, ERAL1, NDUFS3, HNF1B, TSFM, HSD17B10, BRD2, MRPL46, COX19, FASN,
FLCN, RAB10, TMEM242, HMBS, CHTF8, MRPL15, ZFC3H1, PTBP1, CTC1, TRMT10C, HNRNPA1, INTS10, COX18, STXBP3, EPC1, PET117, CIRSR, TIMMDC1, CDC25B, DDX28, CD276, BET1, CDK5RAP3, CLUH, MRPS18C,
PYURF, UQCRB, DPY30, CAND1, PSPC1, NT5C3B, RPUSD4, GOLGA6L6, MT1F, MPRIP, CCDC43, MRPL2, MIMS1, MBTD1, SNRPA, MRM2, NDUFC1, PARS2, ALG10B, PDSS2, NUP35, WAPL, ANAPC13, ATP5PO, MRPL14,
ZNF217, MRPL44, NDUFA6, MRPS6, LENG1, UBE2V1, G3BP1, FERMT2, LSM14A, PSMB11, SLC39A10, YAP1, KAT2A, ISCA1, CRAMP1, SMARCA4, ANKRD52, GGNBP2, TEFM, SOCS3, MIX23, COX4I1, ECSIT, IBA57, COA3,
NDUFAF7, NACA2, NDUFB6, CTAGE9, ENDOG, INTS14, NFE2L2, LGALS9B, MIPEP, NDUFA1, MED25, CCDC6, RPUSD3, TRAF2, CEP85, TADA2A, SCO1, ZBTB12, KRT31, FOXA1, GSDMA, PCM1, PDCL3, CPOX, DLD,
GFM2, SPMAP1, MRM3, EIF5B, LTB4R, COX11, PTDSS1, RNF31, UBE2H, OR10A4, INTS15, POLR2M, NDUFA5, CEBPB, XPR1, NAA35, PDE12, PSMG1, VEZF1, PCED1B, TAF5L, CCDC12, TAFAZZIN, MRPL51, UQCR10,
BRI3, EXOC4, PTMS, SPAG5, NDUFA2, SMARCD1, PKN2, CITED4, MRPL52, SPATA31A7, MRPS35, NSRP1, H2AC7, MRPL24, NSUN4, RDH10, NPAS4, NDUFA13, PRPF39, MRPS26, MRPS30, REXO2, BRAT1, RANBP1, QRSL1,
TCERG1, COX5B, MRPL12, LSM12, DHX30, DCTN1, KPNA2, PPP2R2A, CAB39, MED7, BCS1L, HBS1L, NFYA, COA5, TOX4, NDUFB11, TAF6L, GOLGA8N, CYB5B, TADA2B, HCCS, REV3L, MRPL40, LGALS9, CPAMD8,
TEKT4, TBC1D28, NUP37, MRPL47, NDUFV2, RB1CC1, CWC25, RFC1, WDR73, MT2A, HAP1, UQCRQ, PSME3, MRPL48, ZFP36L2, SUZ12, MRPS33, MRPS7, NDUFS7, DEF8, SAMD4B, POLR3D, IRS2, RGP1, MRPL16,
CAMKK2, LARS2, COX10, MAP3K11, SETD2, GRSF1, TBC1D31, LIAS, MRPS9, IRF2BP2, ORC3, LENG8, COG2, FURIN, YEATS2, ADAT3, FAM50A, WAC, PRDM10, MTIF2, GTPBP8, ATP5MG, MRPL19, RAB7A, RCC1L,
PCNX3, NDE1, CARD10, SLC4A7, INTS13, ACAD9, MPV17L2, ZC3H4, PABIR1, MFN1, FAM89B, COX15, RAB6A, ZNF236, TSC22D2, EIF5AL1, MRPS31, MRPL18, ENO1, FDX1, EHMT2, TKT, NDUFAF5, FASTKD5, PDSS1,
FARS2, AMY2A, CSDE1, HECTD1, NAF1, NDUFS1, MRPS15, KRTAP10-9, DMAC1, AQP7, IGF1R, ZC3H13, HNRNPA1L2, TWNK, VCL, HAPSTR1, GFM1, SNRNP48, MRPL1, USF2, OR8A1, DLST, TNPO1, GLRX5, MRPL17,
MRPL58, NDUFB8, OR7G2, GON4L, TCEAL9, COQ10B, MARCHF5, NDUFB5, ACACA, ATG9A, LIPT1, TUFM, SLC2A1, CLPP, SP9, IDH3A, PTCD1, C1QBP, COX6B1, NDUFB2, IMMT, CEND1, SVBP, AARS2, TRUB2,
BRCA1, MRPL23, GFOD2, SSBP3, RABL2A, PRORP, PITRM1, MAF1, UBA6, SP1, MED19, UFC1, NDUFAF4, ZNF622, BARD1, FUBP1, PNKP, RSRC2, FOXK1, RARS2, VEZT, DROSHA, NDUFA10, MT1X, JMJD6,
COQ7, GMNN, NUDT16L1, ATP5PF, SLIRP, CYC1, MICOS10, NDUFAF3, SOWAHC, TOMM70, CNN2, PNISR, KRTAP9-6, MRPL50, MRPS25, MRPS17, TUBB4B, KPNA6, CARM1, MTG1, ATP5ME, FOXO3, HARS2, TFAP2C, JUNB,
SFTA2, GOLGA8R, PCNT, MRPS18B, ATXN10, AIFM1, FOXM1, NDUFV1, NDUFA9, DERL1, NDUFA3, CUL2, GATB, VPS4A, MCMBP, SSBP1, COA7, POM121, DHX35, CDCA3, VPS35L, COX6C, TADA1, PARL, EARS2,
MED15, RTN4IP1, PRCC, AURKAIP1, TGIF1, TAF1D, CBLL1, CACYBP, ICE2, UXS1, C9orf78, TFAP4, COQ2, CASC3, ZNF91, NDUFB4, COQ5, MED10, ZNF593, PIK3CA, MAP1LC3B, NDUFA8, MTRF1L, PRKRIP1, TWF2,
TMEM167A, METTL17, SMAD6, MRPL20, DNAJA1, KMT2D, RRAGC, MRPL54, MRPS28, MRPL28, COP1, WDR26, KRTAP5-3, LRRC37B, SUPT20H, HSF1, HUS1, SGO2, BIRC6, TRNAU1AP, ASPM, EGLN1, NFU1, NDUFS2, MRPL22
